Organism: Rattus norvegicus
Source: Rat Genome Database disease ontology annotations
Evidence codes: ISO sequence orthology

Genes annotated directly (15):
- Aldh7a1 (aldehyde dehydrogenase 7 family, member A1): ISO from ClinVar PMID:25741868
- Cp (ceruloplasmin): ISO from ClinVar PMID:25741868
- Dmd (dystrophin): ISO from ClinVar PMID:23757202
- Fgfr3 (fibroblast growth factor receptor 3): ISO from ClinVar PMID:10
- Fyb1 (FYN binding protein 1): ISO from ClinVar PMID:25741868
- Ift81 (intraflagellar transport 81): ISO from ClinVar PMID:25741868
- Itgb4 (integrin subunit beta 4): ISO from ClinVar PMID:25741868
- Kit (KIT proto-oncogene receptor tyrosine kinase): ISO from ClinVar PMID:15790786
- Lama1 (laminin subunit alpha 1): ISO from ClinVar PMID:25741868
- Mfn2 (mitofusin 2): ISO from ClinVar PMID:25741868
- Slc39a7 (solute carrier family 39 member 7): ISO from ClinVar PMID:25741868
- Stk11 (serine/threonine kinase 11): ISO from ClinVar PMID:19340305
- Tenm3 (teneurin transmembrane protein 3): ISO from ClinVar PMID:25741868
- Usp9x (ubiquitin specific peptidase 9, X-linked): ISO from ClinVar PMID:25741868
- Vangl1 (VANGL planar cell polarity protein 1): ISO from ClinVar PMID:25741868

Genes annotated directly: ISO from ClinVar (151):
Ddx47, Ppp1r10, Trdmt1, Dis3l, Muc17, Slc16a9, Ace, Chd1, Vars2, Zar1l, Nptxr, Akt2, Engase, Otop1, Nup62cl, Fubp1, Hgf, Gabrr1, Ptpn11, Hacl1, Lonp1, Gcnt1, Rptor, Pou5f1, Camsap3,
Abcc5, Tpte2, Arl5c, Gsto1, Ergic2, Cacybp, Sycp1, Tbc1d15, Scn7a, Nipbl, Cchcr1, Marf1, Rgs4, Irak1, Tdg, Kdm3b, Ncapd2, Tead2, Dcun1d1, Dnm2, Kdm5b, Fancm, Pola1, Med23, Spam1,
Il2rb, Mlkl, Prodh1, Troap, Mia2, Neb, Arid5b, Myom3, Pkmyt1, B3galt5, Uba3, Auts2, Cct2, Dpy19l2, Fcgr3a, Pde2a, Tpgs2, Haus6, Dus3l, Atp2a1, Thoc5, Itgae, Hsp90ab1, Zwilch, Ero1b,
Zfp384, Tcf19, Stau2, Vhl, Rnf19b, Trmu, Trip12, Elp5, Chaf1a, Cdc123, Mertk, Parp6, Klhl1, Myo3a, Icoslg, Tusc3, R3hcc1l, Cd109, Prkd3, Ddx6, C5h1orf94, Slc35e1, Dennd3, Heatr3, Klhdc4,
Smarcad1, Birc6, Mdc1, Slc9a6, Sat1, Zpbp, Usp34, C1s, Atg4b, Vps72, Ptcd3, Eif4b, Exosc10, Dnaja1, Eif6, Apbb2, Selenoi, Obscn, Zyg11a, Fn1, Pgam5, Atp11c, Osgin2, Snrpa1, Grip2,
Fcgrt, Otub1, Mindy3, Lrch4, Tox4, Zc3h7a, Tectb, Ddb1, Rad51ap1, Macf1, Fggy, Ddx54, Fgd4, Recql4, Ik, 4930474N05Rikl, C4h12orf71, Ntng1, Arpc1a, Ciao1, Il17rb, Rps23, Cul2, Slc35b4, Dgkz,
Mif4gd

Disease: testicular germ cell cancer
A testicular cancer that has material basis in germ cells.
Identifier: DOID:5557
Synonyms: germ cell tumor of testis; malignant testicular germ cell neoplasm
Parent terms: is a germ cell cancer; is a testicular cancer
